microRNA set: acetolactate synthase complex (GO:0005948)
Species: Homo sapiens
Database: miEAA, GO Annotations indirect mature

microRNAs (4):
hsa-miR-193b-3p hsa-miR-23b-3p hsa-miR-1-3p hsa-miR-125b-5p
